Disease: immunodeficiency 62
Species: Xenopus tropicalis
Database: Alliance of Genome Resources disease annotations
Description: A B cell deficiency characterized by onset late in the first decade of life of recurrent upper and lower respiratory infections, impaired antibody response to vaccination, low levels of circulating memory B cells, and almost undetectable antibodies that has material basis in homozygous or compound heterozygous mutation in the ARHGEF1 gene on chromosome 19q13.2.
Identifier: DOID:0111991
Synonyms: ARHGEF1-RELATED CONDITION; IMD62
Parent terms: is a autosomal recessive disease; is a B cell deficiency
Evidence codes: IEA electronic annotation

Associated genes (1):
- arhgef1 (Rho guanine nucleotide exchange factor 1): implicated via orthology, IEA based on ARHGEF1 (Hsa)
